Gene list: semg1
Organism: Homo sapiens
Source: Harmonizome dataset GeneRIF Biological Term Annotations
Set type: biological term
Association: gene-biological term associations from literature-supported statements describing functions of genes
Measurement: association by literature curation
semenogelin I. The protein encoded by this gene is the predominant protein in semen. The encoded secreted protein is involved in the formation of a gel matrix that encases ejaculated spermatozoa. The prostate-specific antigen (PSA) protease processes this protein into smaller peptides, with each possibly having a separate function. The proteolysis process breaks down the gel matrix and allows the spermatozoa to move more freely. The antimicrobial peptide SgI-29 is an antimicrobial peptide with antibacterial activity. [provided by RefSeq, Nov 2014] (NCBI Entrez Gene Database, 6406)

Genes (3):
- EPPIN (epididymal peptidase inhibitor)
- SEMG1 (semenogelin 1)
- SEMG2 (semenogelin 2)
